Organism: Homo sapiens
Source: Enrichr library Enrichr Users Contributed Lists 2020
Set type: gene lists contributed by users
Resource: https://maayanlab.cloud/Enrichr

Up-regulated or higher (46):
- ARL5B (ARF like GTPase 5B)
- ARRDC3 (arrestin domain containing 3)
- ATF3 (activating transcription factor 3)
- BHLHE40 (basic helix-loop-helix family member e40)
- BTG1 (BTG anti-proliferation factor 1)
- C1R (complement C1r)
- C1S (complement C1s)
- CCL2 (C-C motif chemokine ligand 2)
- CEBPB (CCAAT enhancer binding protein beta)
- CEBPD (CCAAT enhancer binding protein delta)
- CPEB4 (cytoplasmic polyadenylation element binding protein 4)
- CXCL1 (C-X-C motif chemokine ligand 1)
- CXCL2 (C-X-C motif chemokine ligand 2)
- CXCL3 (C-X-C motif chemokine ligand 3)
- DDIT4 (DNA damage inducible transcript 4)
- DEPDC7 (DEP domain containing 7)
- DUSP8 (dual specificity phosphatase 8)
- EFNA1 (ephrin A1)
- FOS (Fos proto-oncogene, AP-1 transcription factor subunit)
- FOXC1 (forkhead box C1)
- GDF15 (growth differentiation factor 15)
- GEM (GTP binding protein overexpressed in skeletal muscle)
- GPCPD1 (glycerophosphocholine phosphodiesterase 1)
- ID1 (inhibitor of DNA binding 1)
- ID3 (inhibitor of DNA binding 3)
- IER3 (immediate early response 3)
- IER5L (immediate early response 5 like)
- MAFF (MAF bZIP transcription factor F)
- MAP3K8 (mitogen-activated protein kinase kinase kinase 8)
- NFIL3 (nuclear factor, interleukin 3 regulated)
- NFKBIZ (NFKB inhibitor zeta)
- NNMT (nicotinamide N-methyltransferase)
- NR4A1 (nuclear receptor subfamily 4 group A member 1)
- NR4A3 (nuclear receptor subfamily 4 group A member 3)
- ODC1 (ornithine decarboxylase 1)
- PDE4B (phosphodiesterase 4B)
- PDE4D (phosphodiesterase 4D)
- PIM1 (Pim-1 proto-oncogene, serine/threonine kinase)
- PIM3 (Pim-3 proto-oncogene, serine/threonine kinase)
- PMAIP1 (phorbol-12-myristate-13-acetate-induced protein 1)
- PTP4A1 (protein tyrosine phosphatase 4A1)
- RASD1 (ras related dexamethasone induced 1)
- REL (REL proto-oncogene, NF-kB subunit)
- SLC30A1 (solute carrier family 30 member 1)
- TIPARP (TCDD inducible poly(ADP-ribose) polymerase)
- TOB1 (transducer of ERBB2, 1)

Gene set: SARS-COV-2-S3-5-UP FORMOTEROL
